Organism: Homo sapiens
Source: Gene Ontology annotations
Aspect: biological process
Evidence codes: IBA biological aspect of ancestor

Genes annotated directly (2):
- UNC5A (unc-5 netrin receptor A): involved in, IBA
- UNC5B (unc-5 netrin receptor B): involved in, IBA

Further genes annotated to more specific terms (2):
LHX9, LHX1

GO term: anterior/posterior axon guidance
The process in which the migration of an axon growth cone is directed to a specific target site along the anterior-posterior body axis in response to a combination of attractive and repulsive cues. The anterior-posterior axis is defined by a line that runs from the head or mouth of an organism to the tail or opposite end of the organism.
Identifier: GO:0033564
Synonyms: anterior-posterior axon guidance; anterior/posterior axon pathfinding
Parent terms: is a axon guidance
Child terms with annotated genes: dorsal spinal cord interneuron posterior axon guidance (1); dorsal spinal cord interneuron anterior axon guidance (1)
